Organism: Danio rerio
Source: Alliance of Genome Resources disease annotations
Evidence codes: IEA electronic annotation

Associated genes (1):
- rbmx (RNA binding motif protein X-linked): implicated via orthology, IEA based on RBMX (Hsa)

Disease: X-linked mental retardation Gustavson type
A syndromic X-linked intellectual disability that is characterized by intrauterine growth retardation, microcephaly, hypotonia, and severe global developmental delay, usually resulting in death in infancy or early childhood that has material basis in hemizygous mutation in the RBMX gene on chromosome Xq26.
Identifier: DOID:0081123
Synonyms: GUST; Gustavson syndrome; Gustavson type of X-linked syndromic intellectual developmental disorder; intellectual developmental disorder with optic atrophy, deafness, and seizures; intellectual developmental disorder, X-linked syndromic, Gustavson type; Mental retardation with optic atrophy, deafness, and seizures
Parent terms: is a syndromic X-linked intellectual disability; is a visual epilepsy; is a optic atrophy; is a Deafness
